Organism: Homo sapiens
Source: Enrichr library Rummagene transcription factors
Set type: gene sets mined from supplementary tables of open-access papers
Resource: https://rummagene.com/

Genes (36):
ANLN, AP4S1, CA9, CEP83, CKMT1A, CKMT1B, CLEC4D, CTLA4, DPM1, EBPL, EPB42, FBXW9, FHIP1B, FTO, GLRB, HSF1, KCNA3, KHDC3L, METTL6, MICALL1, MSI2, MUC2, MXRA7, NDUFC1, PEX13,
PRDM14, PTTG1, PTTG2, PTTG3P, SNAP29, ST3GAL3, TRIM61, VNN1, YWHAE, ZCRB1, ZNF777

Gene list: PMC10290283-biol-2022-0622-sm3.pdf-402-FOXB1 FOXB1
Study: PMC10290283
